Organism: Homo sapiens
Source: Enrichr library PFOCR Pathways 2023
Set type: genes read from a pathway figure of a published paper
Resource: https://pfocr.wikipathways.org/

Genes (9):
ATG7, ATG3, ATG5, ATG16L1, ATG12, UNK, MTOR, ULK1, CD40

Set: PMC7642512 F2
Study: PMC7642512
